vitamin k metabolic process
Homo sapiens, Harmonizome dataset GO Biological Process Annotations 2015

The chemical reactions and pathways involving any of the forms of vitamin K, quinone-derived vitamins which are involved in the synthesis of blood-clotting factors in mammals. Vitamin K substances share a methylated naphthoquinone ring structure and vary in the aliphatic side chains attached to the molecule. (Gene Ontology, GO_0042373)

Link: http://amigo.geneontology.org/amigo/term/GO:0042373
Set type: biological process

Genes (7):
- CBR1 (carbonyl reductase 1)
- CYP4F11 (cytochrome P450 family 4 subfamily F member 11)
- CYP4F12 (cytochrome P450 family 4 subfamily F member 12)
- CYP4F2 (cytochrome P450 family 4 subfamily F member 2)
- UBIAD1 (UbiA prenyltransferase domain containing 1)
- VKORC1 (vitamin K epoxide reductase complex subunit 1)
- VKORC1L1 (vitamin K epoxide reductase complex subunit 1L1)
